# phospholipid metabolic process (GO:0006644)

Organism: Caenorhabditis elegans
Source: WormEnrichr library GO Biological Process AutoRIF Predicted zscore
Set type: genes predicted for the term from their co-expression with genes already linked to it

Genes (200):
Y43F8C.3, unk-1, nrx-1, dkf-2, F59E12.16, R04E5.8, plx-1, camt-1, tom-1, cest-26, crim-1, fbxl-1, daf-8, hecd-1, unc-13, nog-1, C44H9.5, cyld-1, Y57G11C.18, vhp-1, F28C1.3, Y70G10A.3, Y54G2A.26, unc-16, klf-1,
unc-51, pld-1, hpo-11, lpr-2, qui-1, unc-26, nhr-88, sma-10, let-765, frl-1, unc-2, tbc-14, mig-38, akap-1, glt-4, pezo-1, egl-4, hif-1, rbc-1, mgl-2, pitp-1, pod-2, T28B11.1, unc-79, dlk-1,
gon-2, ncr-1, aex-3, C24A8.6, nxf-1, pde-4, mef-2, F21D12.3, Y50D7A.8, fnip-2, B0546.3, mlk-1, rpi-2, npr-28, adm-2, Y71G10AR.4, Y17G7B.21, ilcr-1, nkb-1, cebp-1, pitr-1, fmil-1, frm-1, gpcp-1, spl-3,
gcy-28, K09F6.9, pde-2, dnbp-1, M02E1.1, daf-4, aakg-1, toe-4, ace-2, T12A7.2, pry-1, F46G10.2, gck-4, hipr-1, Y75B8A.13, lev-10, azin-1, klp-4, F32B5.7, tpa-1, aakg-4, dip-2, C34F6.10, nte-1, rskn-2,
F32B5.6, tps-1, dyn-1, egl-8, fbxa-24, nca-2, let-23, egl-10, K10C3.4, tag-77, xbx-5, unc-53, pifk-1A, olrn-1, ssl-1, lfi-1, acy-4, tax-6, pde-6, mtm-10, K02A6.3, tftc-1, lin-14, rhgf-3, unc-14,
osm-1, zoo-1, dgk-5, W09D10.4, ckr-2, rpm-1, phka-1, lin-59, hgap-2, trk-1, lst-6, cdh-1, gfrl-1, vps-50, clp-4, nhr-5, kcc-2, dgk-4, pde-3, wdfy-3, lrp-2, unc-34, unc-11, rbc-2, unc-103,
ztf-17, nhl-2, T04C9.1, smg-1, tub-2, hda-4, rrf-2, F59E12.6, pdfr-1, scrm-1, ptp-3, frm-7, phkb-1, K09F6.10, skn-1, daf-2, rabx-5, nep-11, K05F1.6, eat-6, jac-1, par-1, unc-73, nhx-4, T01E8.1,
gem-1, rbf-1, nhr-126, mpz-1, vab-1, bris-1, abts-3, ipla-2, zfp-1, mca-3, scpr-1, plc-1, unc-33, daf-5, zfh-2, ubc-8, mnk-1, epg-5, sma-9, ist-1, dop-5, pad-1, aat-5, pkc-1, hum-1
